# sperm mitochondrion organization

Organism: Macaca mulatta
Source: Gene Ontology annotations
Aspect: biological process
Evidence codes: IBA biological aspect of ancestor; IEA electronic annotation

A process that is carried out at the cellular level which results in the assembly, arrangement of constituent parts, or disassembly of sperm mitochondria; the process in which they take on their characteristic morphology; they are flattened, elongated, and arranged circumferentially into a tight helical coil around the tail-dense fibers of the mature sperm.

Genes annotated directly (1):
- SPATA19 (spermatogenesis associated 19): involved in, IBA; IEA

Identifier: GO:0030382
Synonyms: sperm mitochondria organisation
Parent terms: is a mitochondrion organization
